Organism: Caenorhabditis elegans
Source: WormEnrichr library GO Biological Process AutoRIF
Set type: genes linked to the term through PubMed papers that mention both

Genes (37):
cdt-1 cebp-1 cfi-1 cul-4 daf-12 daf-28 daf-36 daf-9 ddb-1 dlk-1 egl-4 fem-3 gld-1 gld-3 hpl-1 hpl-2 ins-26 ins-3 ins-33 ins-35 ins-4 ins-5 ins-6 ins-7 ins-9
lig-4 lipl-5 lipl-6 mes-1 rad-23 rfp-1 rha-1 rnf-1 skpt-1 ttx-3 unc-86 xpb-1

Gene set: regulation of extent of cell growth (GO:0061387)
